Organism: Danio rerio
Source: Gene Ontology annotations
Aspect: biological process
Evidence codes: IBA biological aspect of ancestor; IEA electronic annotation

Genes annotated directly (1):
- acod1 (aconitate decarboxylase 1): involved in, IBA; IEA

GO term: positive regulation of antimicrobial humoral response
Any process that activates or increases the frequency, rate, or extent of an antimicrobial humoral response.
Identifier: GO:0002760
Synonyms: up regulation of antimicrobial humoral response; up-regulation of antimicrobial humoral response; upregulation of antimicrobial humoral response
Parent terms: is a regulation of antimicrobial humoral response; is a positive regulation of response to biotic stimulus; is a positive regulation of humoral immune response; is a positive regulation of defense response; is a positive regulation of response to external stimulus
Regulates: positively regulates antimicrobial humoral response
